Organism: Homo sapiens
Source: ChEA3 tissue library, muscle
Content: genes co-expressed with the factor in samples of this tissue

Co-expressed genes (300):
PRMT5, SUV39H1, TOMM40, CENPN, CCDC86, MAZ, ENHO, PHB1, GPN1, TUBA1B, DNAJC9, UTP4, WDR77, SGO1, EEF2KMT, DONSON, OBI1, GTF3C2, PRPF31, CCNF, MPDU1, API5, CCT4, MRPS2, COCH,
ZNF512, UBE2L3, DUS2, RP11-423H2.1, FKBP4, AHCY, PCBP2, CDK2, CCT7, MCM5, MANEAL, RPS10, PHKG2, YWHAE, SMPDL3B, SNRPB, SSRP1, NME2, TARDBP, NOL12, TAF5L, SORD2P, CCDC181, E2F4, TUBG1,
OVCA2, RCC1, ULK4P3, GLYCTK, HNRNPCP2, CSNK2A1, RECQL4, EXO5, NUTF2, CSE1L, USP10, MIS18A, CCT6A, PPM1G, CCT3, INTS12, CSNK2A3, TUBA1C, NCAPH, PAICS, ILF2, FADD, CDCA5, NOB1, CCT8,
RP3-461F17.3, CDC6, MCM6, POLR1E, BYSL, FEN1, CCT5, RNF2P1, XRCC6, PPP1R35, SLX1B, RPS15, UCHL3, JPT2, CDC123, MAD2L1, GMNN, CTC-459F4.6, GFER, NCAPD3, APOBEC3B, RRP7A, AC092573.2, RP11-453E17.3, HNRNPAB,
RP11-551L14.8, HAUS5, GINS2, RP11-15H20.8, PLK1, RAN, CSTF2, MDC1, VMA12, RIOX1, SAPCD1, FAM86C1P, ZNF57, RFC3, NOP2, CDIPTOSP, RP11-844P9.2, C5orf34, TRIP13, CHST4, PTENP1, TEDC2, POC1A, DUXAP8, TMED6,
MCM7, TACC3, SERHL2, FAM187A, RNASEH2A, MTFR2, MCM2, MCM4, NOL10, TIMCC, TRGV3, ERLEC1P1, RP11-475I24.9, ULK4P2, BIRC5, RUMY2, RPSAP41, UBE2T, C16orf46, NCAPG, CDC45, GLUD2, EIF6, ZBTB45P1, FAM86EP,
CDC25C, RAD51, RRM2, RUVBL1, NDC1, RP11-392E22.5, KTI12, SLC25A1P5, RUMY4, RPL13, CDCA8, SENP3, DCP1A, REP15, SMURF2P1, HDAC3, RP11-104G3.2, ASF1B, TMEM191A, CCNB1, RFC2, CDC20, RP11-83J16.3, ATG101, CHRNA5,
NOP14, RP11-96L14.7, IK, TUBB4B, TPX2, FAM86HP, XPO5, POLA2, C1QBP, KIF4A, RUMY1, TMEM139, RP11-763B22.3, CTD-2666L21.1, BEND3P1, RPL7L1, HASPIN, FBL, RP11-10K17.3, MCM3, BMS1, STRIP1, RCC2, DTL, RP11-322E11.6,
RP11-27I1.4, CCL27, HMGB1, ZWINT, KIFC1, DCLRE1B, CALHM6, RRM1, CDC25A, RP11-303G3.6, PDE4DIPP4, PKMYT1, CKS1B, EIF2B2, PLK4, TYMS, SAE1, OOSP1, SNRPA, SRSF7, MYBL2, RP11-145E5.5, EFTUD2, OR7E38P, TRIM26BP,
KIF2C, UBE2C, PRELID1, TUBA3D, RP11-727A23.1, CPSF1P1, TIMELESS, MSH5-SAPCD1, NPM1P23, MIPEPP3, HNRNPD, IFT70B, PRC1, LA16C-306E5.2, NME2P1, FOXM1, AK2, AMMECR1L, FBXO5, BEND3, CYP4F25P, RAD54L, CENPU, ALX3, RP11-77K12.5,
SMARCB1, SPAG5, CTD-2116N17.1, OR6E1P, PGA5, RP11-81A22.5, NME1, SNRPA1, CTD-2547E10.6, RP11-262H14.11, CYP4F2, TDH, SKA3, RP11-343C2.9, AGAP7P, SCAMP1, EOLA2, ZNF22, RP11-55J15.2, TK1, RAD51AP1, RHOXF1P1, RP11-1223D19.1, HOXB7, CPLX3,
EIF5A, ENPP7P3, RP11-403P17.5, HCG22, PAIP2, DDX19B, AC243587.1, HMGN2P5, AC025263.3, TCP1, FAM25BP, RNASE2, GLUD1P6, PRSS2, RP11-697N18.3, NKRF, RP5-937E21.8, KCNE2, REG3A, SULT1A2, CEACAM20, RP11-343C2.7, NUPR2, FAM25A, SMIM2

Transcription factor: PA2G4 (proliferation-associated 2G4)
